GO term: AP-4 adaptor complex
Species: Xenopus laevis
Database: Gene Ontology annotations
Description: An AP-type membrane coat adaptor complex that consists of beta4, epsilon, mu4 and sigma4 subunits and is found associated with membranes in the trans-Golgi network; it is not clear whether AP-4 forms clathrin coats in vivo.
Identifier: GO:0030124
Parent terms: is a AP-type membrane coat adaptor complex
Aspect: cellular component
Evidence codes: IEA electronic annotation

Genes annotated directly (1):
- ap4e1.S (adaptor related protein complex 4 subunit epsilon 1 S homeolog): part of, IEA
